# regulation of secretion

Organism: Homo sapiens
Source: Harmonizome dataset GO Biological Process Annotations 2025
Set type: biological process
Association: gene-biological process associations from curated gene annotations
Measurement: association by literature curation

Any process that modulates the frequency, rate or extent of the controlled release of a substance from a cell or a tissue. (Gene Ontology, GO_0051046)

Genes (18):
- ACSL3 (acyl-CoA synthetase long chain family member 3)
- CES1 (carboxylesterase 1)
- CLDN2 (claudin 2)
- EGF (epidermal growth factor)
- ERBB3 (erb-b2 receptor tyrosine kinase 3)
- FGF10 (fibroblast growth factor 10)
- KCNQ1 (potassium voltage-gated channel subfamily Q member 1)
- LACRT (lacritin)
- MYO6 (myosin VI)
- NRG1 (neuregulin 1)
- OAS2 (2'-5'-oligoadenylate synthetase 2)
- OPRK1 (opioid receptor kappa 1)
- POFUT2 (protein O-fucosyltransferase 2)
- PTPRN (protein tyrosine phosphatase receptor type N)
- PTPRN2 (protein tyrosine phosphatase receptor type N2)
- RHBDD1 (rhomboid domain containing 1)
- SCIN (scinderin)
- SGK1 (serum/glucocorticoid regulated kinase 1)

Link: http://amigo.geneontology.org/amigo/term/GO:0051046
